# RBCK1 (RANBP2-type and C3HC4-type zinc finger containing 1)

Organism: Homo sapiens
Source: ChEA3 tissue library, fibroblast
Content: genes co-expressed with the factor in samples of this tissue

Co-expressed genes (300):
NUCB1, TSC22D4, SDF4, GRINA, SLC38A10, TNFRSF1A, LMF2, PLXNB2, FBXW5, PLOD3, UBXN6, CTDSP1, EFEMP2, TSPAN4, LTBP3, CDC42EP1, IDUA, CERCAM, SCYL1, TP53I13, MRC2, MXRA8, P4HB, EHD2, CD81,
MAN2B1, PARP10, ABCD1, RNH1, FAM234A, LZTS2, GNB2, MGAT4B, LY6E, RFNG, FKBP10, SORBS3, AP2A1, LAMB2, MIB2, DPP7, MLLT1, PPP1R12C, PPDPF, BTBD2, ABCA2, CRAT, SLC2A4RG, ZNF358, MAN1B1,
TMEM184B, MAP2K2, SBNO2, VASN, RXRB, GRN, CDIPT, CD151, SERPINH1, ZNF865, STX5, CTSZ, LRP10, CHPF, EMILIN1, ADGRA2, LOXL1, CORO1B, RING1, UNC93B1, EVA1B, TNS2, CNOT12, EML3, TFE3,
PLXND1, MGAT1, PLOD1, SMPD1, UBALD1, DNAJB2, CTIF, TMEM240, RARA, PIP5K1C, HLA-E, NAGLU, SLC39A13, OSBPL5, POFUT2, TMEM259, USF2, PCOLCE, MYO1C, HSPB1, ADAM15, HOMER3, ECE1, IGFBP4, GPC1,
TBC1D17, OGFR, SYDE1, SH3GLB2, TLE5, CD248, INF2, CAPN1, EHBP1L1, SRC, ENG, SCAF1, CALCOCO1, COL16A1, PNPLA6, SLC75A1, WDTC1, ADCY6, GAA, G6PD, PFKL, ZDHHC8, MINK1, TNRC18, GNA11,
DMPK, ARAP1, LAMP1, ANAPC2, RHBDF1, CHPF2, COL1A1, SIX5, CLEC11A, ZER1, CD99, KCTD11, P3H3, KDELR1, PLPPR2, CNTNAP1, RAB11FIP3, EPS8L2, LRP1, CAMTA2, ARSA, TRIP6, ARHGEF2, CUEDC1, STUB1,
GJD3, GNAI2, RXRA, CTDSP2, CD99L2, CYBA, PLEKHM2, FASTK, TADA3, HSPG2, MAF1, TBC1D9B, NPDC1, CSNK1G2, PML, RCN3, RAI1, CYB5R3, NR1H2, STIM1, SLC6A9, ZYX, RIN3, MEIS3, RUSF1,
TMEM129, ARHGEF1, HGS, SHFL, AKT1S1, RAB11B, CRTAP, HSF1, CHMP1A, CLCN7, SLC9A1, RAB5C, TMEM115, TMEM250, CDC42EP5, ST6GALNAC6, ARFGAP1, BMP1, GSDMD, ARHGAP23, NDST1, HDAC10, TMED9, ARL6IP4, MGRN1,
TBKBP1, ABL1, FBRS, FBLN2, PTOV1, MAST2, PGLS, TNFSF12, NPEPL1, ACADVL, CSF1, TRIM25, HDAC7, FHIP2B, B3GNT9, PCDHGC3, MAP7D1, USP20, PRKCSH, PPP1R9B, GIPC1, TRIM8, AC138969.4, ARHGDIA, FAM20C,
HMG20B, SLC4A2, CD276, SLC66A2, ZFAND3, NAPA, CIZ1, SLC12A4, MAPK11, ZBTB22, LZTR1, CDC37, RP11-958N24.1, SSBP4, VPS9D1, TCIRG1, ZCCHC24, KANK2, PLBD2, AP2A2, ARHGEF25, TOM1, LMNA, GLI4, DAPK3,
ULK1, ZBTB47, GPR137, ANXA11, RRBP1, PTMS, SGSH, MAP3K6, GPSM1, TMBIM1, STARD3, CEP170B, PPP6R1, MARVELD1, NIBAN2, PHF1, PPP6R2, ZFTRAF1, EPHX1, HNRNPUL2-BSCL2, PLXNA1, CIC, COL6A2, NLGN2, MEGF8,
PSKH1, WDR81, RNPEPL1, DLGAP4, FURIN, COL1A2, ZDHHC1, BAX, SPATA20, RELA, WIZ, TMUB1, MAN2B2, CLSTN1, MZT2B, PLEKHO2, PDLIM7, BCAR1, MED25, PKD1, EXT2, MED16, RRAS, TEAD3, PDGFRB
